specific granule
Gallus gallus, Gene Ontology annotations

Granule with a membranous, tubular internal structure, found primarily in mature neutrophil cells. Most are released into the extracellular fluid. Specific granules contain lactoferrin, lysozyme, vitamin B12 binding protein and elastase.

Identifier: GO:0042581
Synonyms: secondary granule
Parent terms: is a secretory granule
Child terms with annotated genes: specific granule membrane (1)
Aspect: cellular component
Evidence codes: IEA electronic annotation

Genes annotated directly: located in, IEA (4):
ANXA11 TF ADAM8 OLFM4

Further genes annotated to more specific terms (1):
- VAMP1 (vesicle-associated membrane protein 1 (synaptobrevin 1))
